Organism: Rattus norvegicus
Source: MSigDB C2, Enrichment Map gene sets
Note: members projected from human orthologs

Genes (25):
- Bmpr2 (bone morphogenetic protein receptor type 2)
- Gdf2 (growth differentiation factor 2)
- Smad5 (SMAD family member 5)
- Csnk2b (casein kinase 2 beta)
- Acvr2a (activin A receptor type 2A)
- Tlx2 (T-cell leukemia homeobox 2)
- Smad1 (SMAD family member 1)
- Ppp1ca (protein phosphatase 1 catalytic subunit alpha)
- Tgfb3 (transforming growth factor, beta 3)
- Cav1 (caveolin 1)
- Mapk1 (mitogen activated protein kinase 1)
- Tgfbr1 (transforming growth factor, beta receptor 1)
- Tgfbr2 (transforming growth factor, beta receptor 2)
- Inhba (inhibin subunit beta A)
- Smad9 (SMAD family member 9)
- Acvr2b (activin A receptor type 2B)
- Mapk3 (mitogen activated protein kinase 3)
- Smad7 (SMAD family member 7)
- Acvrl1 (activin A receptor like type 1)
- Fkbp1a (FKBP prolyl isomerase 1A)
- Tgfb1 (transforming growth factor, beta 1)
- Arrb2 (arrestin, beta 2)
- Acvr1 (activin A receptor type 1)
- Id1 (inhibitor of DNA binding 1)
- Smad4 (SMAD family member 4)

Pathway: PID_ALK1_PATHWAY
